Organism: Drosophila melanogaster
Source: Gene Ontology annotations
Aspect: biological process
Evidence codes: IGI genetic interaction; IMP mutant phenotype

Genes annotated directly (2):
- Mer (Merlin): involved in, IMP
- Sse (Separase): involved in, IGI with uno (part of achiasmate meiosis I; part of male meiosis I; has input uno) PMID:33001976

Further genes annotated to more specific terms (1):
- tef (teflon)

GO term: meiotic chromosome separation
The process in which chromosomes are physically detached from each other during meiosis.
Identifier: GO:0051307
Synonyms: chromosome separation during meiosis; meiotic chromosome resolution
Parent terms: is a chromosome separation; is a meiotic cell cycle process; part of meiotic chromosome segregation
Child terms with annotated genes: male meiosis chromosome separation (1)
